midbrain-hindbrain boundary morphogenesis (GO:0021555)
Danio rerio, FishEnrichr library GO Biological Process 2018

Set type: genes annotated to a Gene Ontology biological process

Genes (9):
- grhl2b (grainyhead like transcription factor 2b)
- fgf8a (fibroblast growth factor 8a)
- calm1a (calmodulin 1a)
- gbx1 (gastrulation brain homeobox 1)
- ppp1r12a (protein phosphatase 1, regulatory subunit 12A)
- myh9b (myosin, heavy chain 9b, non-muscle)
- cdc42se1 (CDC42 small effector 1)
- myh10 (myosin, heavy chain 10, non-muscle)
- en2a (engrailed homeobox 2a)
